Organism: Homo sapiens
Source: miEAA, miRBase Seed family mature

microRNAs (1):
hsa-miR-4693-5p

microRNA set: UACUGUG
